Organism: Homo sapiens
Source: ChEA3, ARCHS4 co-expression library
Content: the 300 genes whose expression follows the factor's most closely across public RNA-seq samples

Co-expressed genes (300):
NPM1, HSPD1, PAICS, CCT5, DDX21, RAN, CSE1L, G3BP1, CCT8, CCT6A, DKC1, LDHB, NDC1, NOLC1, CDC6, RCC1, TARS1, EXO1, IARS1, MRPL3, SERBP1, PUS7, EIF3M, CCT3, ABCE1,
GNL3, CCT4, CCT2, HSP90AB1, MTHFD2, LRPPRC, MCM3, PA2G4, TCP1, NUP155, XRCC5, GART, HEATR1, MCM4, PRKDC, CTPS1, HMMR, PFAS, CCT7, RANBP1, MSH2, NCAPG2, TMPO, MAD2L1, CCNA2,
TFAM, HSPA8, IPO5, FANCI, TSR1, ATIC, HNRNPC, NUP205, ARHGAP11A, DTL, IPO7, RFC3, LARS1, CYCS, RSL1D1, NOC3L, C1QBP, EPRS1, MCM10, SETP5, ZWINT, PHB2, PRDX3, ANAPC1, GINS1,
SYNCRIP, FEN1, ILF2, SLC25A5, MTIF2, BUB1, WDR75, XPO1, DHFRP1, RRM2, EIF2S1, POLA1, LYPLA1, HNRNPF, DARS2, BUB1B, WDR3, PTGES3, NCAPG, CDC123, WDHD1, MTHFD1, WDR36, SRSF1, RAD51AP1,
ENO1, IMPDH2, DEPDC1, INTS13, ORC1, SKA3, MCM6, XRCC6, PPAT, CDC25A, DCAF13, HSPA9, SUPT16H, SLC16A1, NUDCD1, UTP20, NAA50, DSCC1, TOPBP1, SMC2, BRIX1, POLR3G, ETF1, RUVBL1, NAE1,
NSUN2, NOL11, SSB, HELLS, PHB1, EIF3E, PCNA, CBX3, TIMCC, CLNS1A, AHCY, TRIP13, RRP1B, HNRNPU, GTPBP4, DNA2, CDC45, H2AZ1, EEF1E1, NOP58, FARSB, KIF11, CHML, BLM, MAK16,
RRM1, NAA15, GMNN, SF3A3, CENPU, PSAT1, GGCT, SET, GMPS, URB2, TPX2, BCCIP, PPIL1, TMX1, VRK1, NUDT21, DHX9, ANLN, MCM7, LARP4, NPM3, DLAT, VDAC1, MSH6, PSMA4,
NME1, KIF2C, NIP7, AK2, EIF1AX, KIF23, SPAG5, MRPL30, RPL4, RARS1, GLO1, DEK, PAK1IP1, NUP160, RPF2, CCNB1, RACGAP1, SINHCAF, PSMA2, IARS2, PARP1, KIF4A, PLK4, PRPF40A, SRPK1,
DHX15, DDX18, TLE5, CDCA5, SSBP1, CKAP5, STIP1, ECT2, CDC7, HAUS6, CACYBP, SSRP1, PRMT5, XPOT, MRTO4, CEP55, ACTL6A, PRDX1, ZWILCH, MELK, PSMG1, WDR12, RAD18, METAP1, SMC4,
ATAD2, NCAPH, PRIM1, NOL10, MDN1, OIP5, TICRR, RPP40, U2SURP, IPO11, CENPH, SNRNP40, MRPL39, SNX5, NOP16, LIN9, GNPNAT1, OLA1, CDCA7, PARPBP, KPNB1, NARS1, TNPO1, AGPAT5, MRPL37,
PDCD11, WDR77, CHAC2, SAE1, RBMX, HASPIN, PSMA3, E2F8, CDCA7L, HNRNPA2B1, RFC4, STIL, TTK, RAD54L, NUP107, PSMA1, NCAPD2, CCNC, DHFR, GLRX3, UBA2, MRPL15, BRI3, LAS1L, TTF2,
NCAPD3, MRPL19, RBBP7, HNRNPA1, CKS1B, HMGB1, RUMY4, EIF2S3, CDCA2, AGPS, SMS, BMS1, EBNA1BP2, H2AC12, EIF4A1, TAF1D, GDI2, SRP9, NUP37, UTP14A, POLQ, RIF1, WDR43, UNG, BZW1

Transcription factor: PRMT3 (protein arginine methyltransferase 3)
